normal protein localization to kinetochore during mitosis
Schizosaccharomyces pombe, PomBase single-locus phenotype annotations

A cell phenotype observed in the vegetative growth phase of the life cycle in which the localization of a protein to the kinetochore of a chromosome is normal (i.e. indistinguishable from wild type) during mitosis.

Identifier: FYPO:0005779
Synonyms: normal protein localisation to kinetochore during mitosis
Parent terms: is a normal protein localization to kinetochore during vegetative growth
Child terms with annotated genes: normal protein localization to kinetochore during mitotic prometaphase (6); normal protein localization to kinetochore during mitotic metaphase (4)

Genes whose perturbation gives this phenotype (7):
- csi1 (protein Csi1): csi1-I463N,P464N (amino_acid_mutation, Not assayed or wild type, microscopy) PMID:25057016; csi1delta (deletion, microscopy) PMID:25057016
- mad3 (mitotic spindle checkpoint protein Mad3): mad3-C9A (amino_acid_mutation, Not assayed or wild type, microscopy) PMID:26882497
- klp5 (kinesin-8 family plus-end directed microtubule motor Klp5): klp5delta (deletion, microscopy) PMID:12426374
- alp7 (kinetochore-associated protein Alp7): alp7delta(307-312) (partial_amino_acid_deletion, Not assayed or wild type, microscopy) PMID:25057016
- cdc11 (SIN component scaffold protein cdc11): cdc11-119 (unknown, Not assayed or wild type, microscopy) PMID:20967237
- rad21 (mitotic cohesin complex non-SMC subunit Rad21): rad21-K1 (unknown, Not assayed or wild type, microscopy) PMID:12426374; rad21-RERE (amino_acid_mutation, Not assayed or wild type, microscopy) PMID:11882285
- alm1 (nucleoporin Alm1): alm1delta (deletion, Epitope-tagged protein immunolocalization experiment data) PMID:28974540

Further genes annotated to more specific terms (8):
- bub1 (protein kinase Bub1)
- bub3 (mitotic spindle checkpoint WD repeat protein Bub3)
- dis1 (TOG/XMAP215 microtubule plus end tracking polymerase Dis1)
- klp9 (kinesin-6 family microtubule motor protein Klp9)
- mad1 (mitotic spindle checkpoint protein Mad1)
- mad2 (mitotic spindle checkpoint protein Mad2)
- mid1 (anillin-related medial ring protein Mid1)
- mph1 (dual-specificity protein kinase Mph1)
